Phenotype: decreased circulating glycine level
Species: Mus musculus
Database: Mouse Genome Informatics, Mammalian Phenotype annotations of single-gene genotypes
Description: reduction in the amount per unit of blood of glycine, the simplest (and the only achiral) proteinogenic amino acid that has a single hydrogen atom as its side chain
Identifier: MP:0030656
Synonyms: hypoglycinaemia; hypoglycinemia; reduced circulating glycine level
Parent terms: is a decreased circulating amino acid level; is a abnormal circulating glycine level; is a decreased glycine level

Genes whose perturbation gives this phenotype (3):
- Acads (acyl-Coenzyme A dehydrogenase, short chain): Acads<del-J>/Acads<del-J> PMID:2919115
- Dao (D-amino acid oxidase): Dao<G181R>/Dao<G181R> PMID:8100053
- Slc38a4 (solute carrier family 38, member 4): Slc38a4<em#Smtb>/Slc38a4<+> PMID:31570606
